# ATOH7 (atonal bHLH transcription factor 7)

Organism: Homo sapiens
Source: ChEA3 tissue library, innate immunity
Content: genes co-expressed with the factor in samples of this tissue

Co-expressed genes (300):
RP11-11A9.1, RP11-3L10.2, VN1R13P, AP000445.2, RP11-358N4.5, HAO2, RP11-472G23.3, SSXP10, NTF6A, TPRX2, GPR32P1, CEP85L, KRT18P21, MYH1, TNFRSF10D, PASD1, TBCAP3, NUTM2F, MRPS15P1, NAALAD2, IL31, RPL23AP80, AC010731.4, KCTD8, RP11-69M1.4,
AC011530.4, KCTD4, AKAP17BP, RRN3, RPSAP44, CLDN2, HMGB1P20, PCDH19, ELOVL4, RP11-561N12.8, SNAPC1, WASHC2A, MYH2, NPIPB7, GET4, TRIM55, AFF4, ZKSCAN8P2, CYP2U1, FNDC7, YTHDF1, RP11-114H24.2, HOXC13, RNFT1P3, WNT11,
FOXJ1, NPY1R, PYY, SLC25A52, IRS4, RAI2, TRIM75, MRPS31P2, RP11-2C24.5, CFAP20, CAMSAP3, EDA2R, RP11-552E4.3, CATSPER4, FGF2, TRPC7, SOST, SPPL3, LYPLA1P1, BHLHA15, CEP162, OR7E136P, WASHC2C, S100A14, OR5AU1,
RNASEH1P1, ZNF322, CUL3, CFAP210, CRY1, SNIP1, FABP12, DNAJA1, LRRC9, PCDHAC1, HSFY3P, POU1F1, CTB-134H23.2, POLR2A, VXN, GOLGA6A, GAST, RP11-40H19.1, RSRC2, CTC-295J13.3, PLK2, SLC25A20P1, C2orf66, RRAGC, TINCR,
SLC6A15, RAB21, JMY, TRIM64EP, LGR5, PPM1D, YTHDF3, UCP1, PIWIL2, SRD5A2, RP11-35N6.6, ATF4P4, ARL5AP3, DNAJC6, TUFT1, TRA2A, EFNA3, HNRNPM, YTHDC1, CREBRF, RP11-752G15.4, KRT18P17, COX11P1, TPTE2, CFAP53,
OR6E1P, DUSP8, SPACA4, SNX16, PWWP3B, ARHGAP42P1, IQCJ-SCHIP1, ARSH, PUM1, ANKRD31, RSPH4A, HSPH1, MEX3C, GPRC5C, HSPA4, BAAT, GRIN2C, DNAH10, FGF18, AC006486.9, HRK, CCNG2P1, NPIPB6, RP11-175I6.1, TEKT1,
LMTK2, EIF4A2, KRT18P28, RP11-14I17.1, ANKRD26P1, HSP90AB2P, MAP7D2, ZNF721, RP11-358N4.6, MAGEB17, METAP2, HNRNPH3, RP11-104H15.12, AVPR1A, THAP1, CLTRN, NR2E1, ADAMTS20, TAF7L, CTB-60B18.22, KLHL15, C1orf116, TRIM64, HSPA6, SRY,
MSX2, JPH1, SPART, RP11-1114A5.6, SCAND3, HNRNPCP1, KRTAP5-8, IKZF5, OPALIN, EIF3A, LIN52, RBM24, PTP4A2P1, IP6K3, KIAA0753, RHEBP2, EPC1, RIPPLY2, VWA3A, LRRC37B, RMND5A, FNIP1, LATS2, PSPC1, KRTAP5-1,
TTC41P, HOOK1, PCF11, GPBP1, KIDINS220, MIER3, PCDHA12, ENTPD3, ELAVL3, NPAS4, C3orf36, RP6-24A23.6, RANP4, TMEM151B, MATCAP2, SLC6A13, CIART, ARHGAP23, CTD-2666L21.1, NPIPA2, IMPG1, SPDYA, PPP1R3F, ATF7IP, KRT8P11,
TMPRSS9, LY6G6D, NOAZFP, MAGEA6, GRID1, OIT3, CDKL4, GAL3ST1, GJC2, GAGE10, HLF, OVOL3, PHF24, BPTF, BEST2, WDR47, STAG1, NAT16, PPP4R3A, GNAI2P2, HSPA12A, HSD3BP2, TBC1D15, AC022182.2, TIGD3,
EFNA2, RP11-287D1.3, ZC3H18, ARHGAP12, PARD6G, KLHL24, ZNF887P, TOP1, GRTP1, CTC-429C10.7, HSD11B2, INTS2, EPHA4, FXR1, OVGP1, CCDC181, BTN1A1, SMKR1, NOP56P3, ZNF622, AC019097.7, TNRC6C, ERAS, ESF1, RP4-791K14.2,
ALKAL1, RCBTB1, SFPQ, ATF4P3, FUBP3, NPIPP1, NPM1P31, RIOK3, LVRN, RP11-231C14.4, FAM149A, WDR19, NPIPB9, FOXD3, USP30, CCDC144NL, NPPC, SLC8A2, SH3BGRL2, ATG14, PKD1L3, SIRT1, RP1-139D8.6, NPTX2, FBXW7
